Cancer of stomach
Homo sapiens, Enrichr library PheWeb 2019

Set type: genes mapped to variants associated with a trait
Resource: http://pheweb.sph.umich.edu/

Genes (17):
CTNND2, DCDC2, DPP6, DSCAML1, FAM27E2, GSDMC, KAAG1, MOB3B, MRS2, NALCN, OSMR, PRKD1, RREB1, SH3GL2, SLC44A4, TRAPPC11, ZNF521
